# toll-like receptor 5 signaling pathway

Organism: Gallus gallus
Source: Gene Ontology annotations
Aspect: biological process
Evidence codes: IEA electronic annotation

The series of molecular signals initiated by a ligand binding to toll-like receptor 5.

Genes annotated directly (1):
- MYD88 (MYD88 innate immune signal transduction adaptor): involved in, IEA

Identifier: GO:0034146
Synonyms: TLR5 signaling pathway; toll-like receptor 5 signalling pathway
Parent terms: is a cell surface toll-like receptor signaling pathway
